# status

Organism: Homo sapiens
Source: Harmonizome dataset GeneRIF Biological Term Annotations
Set type: biological term
Association: gene-biological term associations from literature-supported statements describing functions of genes
Measurement: association by literature curation

Genes (1221):
ABCA1, ABCB1, ABCC1, ABCC2, ABCC4, ABCC5, ABCD1, ABCG2, ABO, ACE, ACE2, ACHE, ACIN1, ACKR1, ACOT12, ACSL1, ACTN3, ADAM12, ADAM15, ADAM17, ADAM29, ADAM33, ADAMTS18, ADGRB1, ADH1B,
ADIPOQ, ADIPOR1, ADIPOR2, ADM, ADORA2A, ADRA1B, ADRB1, ADRB2, AFP, AGER, AGT, AGTR1, AHR, AHRR, AHSG, AKR1B10, AKT1, ALB, ALCAM, ALDH1A1, ALDH1A3, ALDH2, ALDOA, ALK, ALOX12B,
ALPL, AMH, AMPD1, AMPD3, ANAPC2, ANG, ANGPT1, ANGPT2, ANKK1, ANXA10, APC, APEX1, APOA1, APOA5, APOB, APOC1, APOC3, APOE, APOF, APOL1, APP, APRT, AQP1, AQP3, AQP4,
AR, AREG, ARF6, ARHGEF2, ARID1A, ARL2, ARMS2, ARRB2, ARRDC1, AS3MT, ASAH1, ASPSCR1, ASXL1, ATM, ATN1, ATOH1, ATP1A1, ATP1A3, ATP4A, ATP7B, ATRX, AURKA, AVP, AXIN1, AXIN2,
BAALC, BACE2, BAD, BAG1, BAK1, BAP1, BAX, BBC3, BCL2, BCL2L1, BCL2L11, BCL6, BCR, BDKRB2, BDNF, BECN1, BHLHE40, BIN1, BIRC5, BIRC7, BLM, BLMH, BLVRA, BMI1, BMP1,
BMP15, BMP6, BNIP3, BRAF, BRCA1, BRCA2, BRINP1, BTBD9, BUB1, BUB1B, C1QTNF1, C2orf68, C3, CA6, CA9, CACNA2D3, CADM1, CALB2, CALCA, CALCR, CALR, CAMP, CANX, CAPN10, CAPN2,
CAPN3, CARD10, CASP8, CASP9, CASR, CAT, CAV1, CBR1, CBS, CCAR2, CCL2, CCL20, CCL3L1, CCN3, CCN6, CCNA1, CCNA2, CCNB1, CCNB2, CCND1, CCND3, CCNE1, CCNT1, CCR3, CCR5,
CCR7, CD14, CD209, CD24, CD247, CD274, CD28, CD34, CD38, CD3D, CD3E, CD3G, CD40, CD40LG, CD44, CD47, CD63, CD69, CD79B, CD81, CD82, CD9, CDH1, CDH13, CDH5,
CDK1, CDK4, CDK9, CDKN1A, CDKN1B, CDKN1C, CDKN2A, CDKN2B, CDKN2C, CDO1, CEBPA, CEBPB, CEMIP, CENPA, CENPB, CETP, CFH, CFL1, CFLAR, CFTR, CGA, CGB3, CGB5, CHAT, CHEK1,
CHEK2, CHI3L1, CHRNA3, CHRNA4, CHRNA5, CHRNA7, CHRNB2, CHRNB3, CHRNB4, CIDEA, CIITA, CKAP4, CLASP1, CLASP2, CLDN1, CLEC10A, CLTA, CLU, CMA1, CNR1, CNR2, COL1A1, COL1A2, COL4A3, COL4A4,
COMT, CR1, CR2, CRP, CRTC1, CRYBG1, CSE1L, CSH1, CSNK2A1, CST3, CTAG1B, CTCF, CTCFL, CTH, CTLA4, CTNNA1, CTNNA3, CTNNB1, CTSD, CTTN, CXCL12, CXCL5, CXCL8, CXCR4, CXCR5,
CYBA, CYP11B2, CYP17A1, CYP19A1, CYP1A1, CYP1A2, CYP1B1, CYP21A2, CYP24A1, CYP27A1, CYP27B1, CYP2A13, CYP2A6, CYP2C19, CYP2C9, CYP2D6, CYP2E1, CYP2W1, CYP3A4, CYP3A5, CYP46A1, DACH1, DACT1, DAP3, DAPK1,
DAXX, DBH, DDR1, DDX53, DEFB103B, DEFB4A, DEK, DERL2, DHCR7, DHFR, DIDO1, DLC1, DNAAF4, DNAJA3, DNMT1, DNMT3A, DNMT3B, DPAGT1, DPP4, DPYD, DRD1, DRD2, DRD4, DSC3, DSG3,
DSPP, DTYMK, DUOX2, DUSP1, DUSP22, DVL1, E2F1, ECT2, EDN1, EEF2K, EFHD2, EGF, EGFR, EGLN1, EGLN3, EGR1, EI24, EIF2AK2, EIF3A, EIF4E, EIF4EBP1, EMP3, ENG, ENO2, ENPP1,
EP300, EPAS1, EPCAM, EPHX1, ERBB2, ERBB4, ERCC1, ERCC2, ERCC4, ERCC5, EREG, ERG, ERN1, ESR1, ESR2, ESRRG, ETV1, ETV4, ETV6, EWSR1, EZH2, F2, F2RL1, F3, F5,
F7, F8, FABP3, FABP4, FADD, FADS1, FAS, FASLG, FBXO32, FBXW7, FCGR2A, FCGR2C, FCGR3A, FCRL2, FDPS, FGF10, FGF19, FGF21, FGF23, FGF7, FGFR1, FGFR2, FGFR3, FGFRL1, FHIT,
FHL5, FKBP5, FLG, FLI1, FLT1, FLT3, FLT4, FLVCR1, FMR1, FMR1NB, FOLH1, FOLR1, FOXM1, FOXO1, FOXP3, FSHR, FST, FTH1, FTL, FTMT, FTO, FUT2, FZD2, G6PD, GABRA2,
GABRB2, GADD45A, GADD45B, GAL, GALNT2, GAS6, GATA4, GATA6, GBA1, GC, GCH1, GCLC, GDF15, GFAP, GGN, GGT1, GGT2P, GH1, GHR, GHRL, GJA1, GJB2, GLA, GLI3, GLRX2,
GLRX3, GLUL, GNA11, GNA13, GNA15, GNAQ, GNAS, GNB3, GNL3, GOT1, GPC3, GPER1, GPS2, GPT, GPX1, GRIA2, GRPR, GSK3B, GSN, GSPT2, GSTA1, GSTM1, GSTM3, GSTM4, GSTP1,
GSTT1, GTF2E1, H19, H2AX, H3-4, HAAO, HAMP, HAND1, HAVCR2, HBA1, HBE1, HCRTR1, HDAC1, HDAC10, HDAC4, HDAC6, HDAC8, HEXA, HFE, HGF, HIF1A, HIF1AN, HINT1, HK1, HLA-A,
HLA-B, HLA-DMA, HLA-DMB, HLA-DQB1, HLA-DRB1, HLA-G, HLTF, HMGA2, HMGB1, HMOX1, HNF1A, HNF1B, HNF4A, HNRNPA1, HNRNPA2B1, HOXA10, HOXA5, HOXA9, HP, HPRT1, HRAS, HRK, HSD17B1, HSF1, HSPA1B,
HSPA4, HTR2A, HTR2C, HTR6, HTRA1, IAPP, ICAM1, ID1, ID4, IDE, IDH1, IDH2, IER3, IFITM3, IFNAR1, IFNG, IFNGR1, IFNGR2, IGF1, IGF1R, IGF2, IGF2R, IGFALS, IGFBP1, IGFBP2,
IGFBP3, IGH, IGHE, IGHV3-21, IKBKB, IKBKE, IKZF1, IKZF3, IL10, IL12A, IL12B, IL13, IL15, IL15RA, IL17A, IL17F, IL18, IL1A, IL1B, IL2, IL23A, IL23R, IL24, IL27, IL2RA,
IL4, IL4R, IL5, IL6, IL6R, IL6ST, IL7R, ILK, ING1, ING5, INS, INSR, IRAK4, IRF2BP2, IRX2, ISL1, ITGA3, ITGAM, ITGB1, ITGB3, IVL, JAG2, JAK2, JUN, JUP,
KAT8, KCNG3, KCNH1, KCNQ1OT1, KDM1A, KDM4A, KDR, KHDRBS3, KIF3A, KIF6, KIR2DL1, KIR2DL2, KIR2DL3, KISS1R, KIT, KITLG, KLK14, KLK4, KLK6, KLRK1, KMT2A, KRAS, KRT1, KRT10, KRT14,
KRT18, KRT20, KRT7, KRT8, L1TD1, LAMA2, LAPTM4B, LATS1, LCN2, LDLR, LEF1, LEP, LEPR, LETMD1, LGALS1, LGALS9, LGI1, LIF, LIG4, LIMS1, LIN28A, LIN28B, LIPC, LIPE, LMO2,
LOXL1, LOXL2, LOXL3, LPA, LPL, LRRK2, LTA, LTB4R, LTBP1, LTBR, MACC1, MAD1L1, MAF, MAGEA1, MAGEB16, MAGED4B, MAL, MAML2, MAOA, MAOB, MAPK1, MAPK14, MAPK3, MAPK8, MAPT,
MARK2, MAT1A, MAVS, MB, MBL2, MC1R, MC4R, MCL1, MDK, MDM2, MECP2, MEFV, MEIS1, MEN1, MET, MGMT, MGP, MIF, MIR101-1, MIR101-2, MIR10B, MIR124-1, MIR124-2, MIR126, MIR146A,
MIR148A, MIR150, MIR155, MIR199B, MIR20A, MIR21, MIR221, MIR222, MIR24-2, MIR26A1, MIR26B, MIR30A, MIR31, MIR335, MIR34A, MIR375, MIR449A, MIR574, MIR661, MIR9-1, MIR9-2, MIR921, MIRLET7C, MIRLET7G, MKI67,
MLH1, MME, MMP1, MMP13, MMP14, MMP2, MMP7, MMP8, MMP9, MORF4L2, MPL, MRE11, MRPL41, MS4A2, MSH2, MSH3, MSLN, MST1, MT-ATP6, MT2A, MTHFD1, MTHFR, MTNR1A, MTNR1B, MTO1,
MTOR, MTR, MTRR, MUC1, MUC12, MUC17, MUC2, MUC4, MUTYH, MYC, MYCN, MYH10, MYH9, MYOC, NACC1, NAT1, NAT2, NBN, NCAM1, NCOA3, NCOR2, NCR3, NDP, NDRG1, NEDD4L,
NEWENTRY, NF2, NFAT5, NFE2L1, NFE2L2, NFIB, NFKB1, NFKBIA, NHEJ1, NHS, NKIRAS1, NKX2-5, NME1, NNAT, NOB1, NOD2, NOS1, NOS2, NOS3, NOTCH1, NOTCH2, NOTCH4, NPHS1, NPM1, NPPA,
NPPB, NPR1, NPR2, NQO1, NR0B1, NR1I2, NR3C1, NR5A1, NRAS, NRG1, NSD2, NTRK1, NTRK2, NTRK3, NTS, NUCB2, NUMB, NUP153, OCLN, OGG1, OGT, OPRM1, OR1D2, ORC1, OSR1,
OSTF1, P2RY12, P2RY2, PABPC1, PADI4, PAPPA, PARK7, PARP1, PAX3, PAX7, PCA3, PCDH10, PCDH11X, PCNA, PCSK9, PDCD1, PDCD10, PDCD1LG2, PDCD2, PDGFB, PDGFRA, PDGFRB, PDHB, PDPN, PEG10,
PEMT, PEPD, PGF, PGR, PGRMC1, PHOX2A, PI4KA, PIAS3, PICALM, PIDD1, PIK3CA, PIK3CG, PINK1, PITX2, PJA2, PKHD1, PKM, PLA2G2A, PLA2G7, PLAGL1, PLAU, PLAUR, PLIN2, PLK1, PLK2,
PLXND1, PMAIP1, POLG, POLH, POLL, POMC, PON1, PON2, PON3, POU5F1, PPARD, PPARG, PPARGC1A, PPIA, PPM1F, PPOX, PPP1R14A, PPP1R1B, PPP2CA, PPP2R2A, PPP4C, PPRC1, PRAME, PRDM1, PRDX1,
PRDX2, PRDX5, PRF1, PRKAA1, PRKAA2, PRKAG2, PRKAR1B, PRKCB, PRKCD, PRKD1, PRKDC, PRL, PRMT5, PRNP, PROCR, PROM1, PRSS3, PRTN3, PSAT1, PSIP1, PSMD10, PSMD11, PSME3, PSPH, PTEN,
PTGER1, PTGER2, PTGES, PTGFRN, PTGIR, PTGS1, PTGS2, PTH, PTMA, PTPA, PTPN11, PTPN22, PTPN23, PTTG1, PTX3, RAB27A, RAB6C, RACK1, RAF1, RARA, RARB, RARG, RARRES1, RASSF1, RB1,
RBM39, RBP4, RECQL4, RELA, RELN, REST, RET, RETN, RGMA, RHD, RHOBTB2, RHOC, RICTOR, RIGI, RIPK1, RMDN3, RNASE3, RND3, RNF7, ROCK1, ROCK2, ROS1, RPS14, RPS19BP1, RPS3,
RPS6KA1, RPSA, RPTOR, RRAS, RRM1, RUNX1, RUNX3, RUVBL2, RXFP3, RXRG, RYR1, RYR2, S100A11, S100B, SAA1, SALL4, SATB1, SCARB1, SCN1A, SCNN1G, SCT, SDC1, SDHAF2, SDHB, SEC14L2,
SELE, SELENOF, SELENOH, SELENOK, SELENOP, SELP, SENP3, SERPINA12, SERPINB3, SERPINB4, SERPINB5, SERPINE1, SERPING1, SERPINI1, SERTAD1, SETD1B, SF3B1, SFRP2, SFRP5, SGCE, SGK1, SHBG, SHC1, SHOX, SHOX2,
SIRT1, SIRT2, SIRT3, SIRT6, SKP2, SLC16A1, SLC19A1, SLC1A2, SLC2A1, SLC2A5, SLC30A8, SLC35B2, SLC35B3, SLC38A2, SLC3A2, SLC40A1, SLC45A3, SLC5A1, SLC67A1, SLC6A3, SLC6A4, SLC7A11, SLC7A5, SLIT2, SLPI,
SMAD2, SMAD3, SMAD4, SMAD6, SMAD7, SMARCA2, SMG1, SMN2, SMYD3, SNCA, SNCG, SNRPN, SOCS1, SOCS3, SOCS4, SOD1, SOD2, SOS1, SOST, SOX10, SOX2, SOX9, SPARC, SPINT1, SPOP,
SPP1, SPRY2, SQSTM1, SRC, SSTR2, SSTR5, STAG2, STAMBP, STAR, STARD10, STAT1, STAT3, STAT4, STAT5A, STAT5B, STIM1, STK11, STK25, STK26, STK39, STS, SULT4A1, SUMO1, SYK, SYP,
SYTL5, SYVN1, TACC2, TACSTD2, TARBP2, TARDBP, TCF7L2, TCL1A, TCN2, TERC, TERT, TET1, TET2, TET3, TF, TFAM, TFF1, TFR2, TFRC, TG, TGFB1, TGFBR1, TGFBR2, TGM4, TH,
THBS1, THRA, THRB, THSD1, TIMP1, TIMP3, TJP1, TLR2, TLR3, TLR4, TLR9, TMED1, TMPRSS2, TMPRSS6, TNC, TNF, TNFRSF10B, TNFRSF10D, TNFRSF11B, TNFRSF1A, TNFRSF1B, TNFSF11, TNFSF13B, TNNT2, TOB1,
TOP2A, TOR1A, TP53, TP63, TP73, TPH1, TPO, TPSAB1, TPT1, TRAP1, TRIB1, TRIM28, TRPC6, TRPV5, TRPV6, TSHR, TSPAN1, TTK, TUBB1, TUBB3, TWIST1, TXN, TXNIP, TYMS, UBXN1,
UCHL1, UCP2, UCP3, UGT1A1, UGT1A9, UHRF1, ULK1, UNC13D, UQCC1, USP3, USP8, UTS2, VASP, VCAM1, VCAN, VCP, VDAC1, VDR, VEGFA, VEGFD, VHL, VIM, VWF, WFDC2, WFS1,
WIF1, WNT3A, WNT5A, WNT7A, WRN, WT1, WWC1, WWOX, WWP1, XPA, XPC, XPO1, XPO4, XRCC1, XRCC3, XRCC6, YY1, ZAP70, ZIM2, ZNF175, ZNF804A
